Organism: Homo sapiens
Source: DSigDB
Evidence: ChEMBL activity

Targets (2):
- NQO1 (NAD(P)H quinone dehydrogenase 1)
- NQO2 (N-ribosyldihydronicotinamide:quinone dehydrogenase 2)

Compound: NSC640583
